LHX3 (LIM homeobox 3)
Homo sapiens, ChEA3 tissue library, lung

Content: genes co-expressed with the factor in samples of this tissue

Co-expressed genes (300):
MYOD1, NCAN, CRABP1, SOD1P3, LACTBL1, RIMS4, PPP1R17, ATP2B3, KNOP1P5, SNTB1, ZDHHC22, JPH4, CCDC177, PCDH8, BTBD17, LMO1, SULT4A1, DBH, TLCD3B, SYP, SPTBN4, THSD7B, SLC7A3, PPM1E, PHF21B,
ATP1A3, UNC13A, SCRT1, GRIK3, RPS26P4, INHBE, TCEAL5, BEX1, MAGEA9, BSN, SAGE1, RHBDL3, CARMIL3, CACNA1F, CAMKV, CACNA1B, KCNK9, NLRP5, XKR7, TRIM9, ESX1, NEUROD6, MPPED1, DLL3, RBMY2EP,
SYT3, INSM1, OLFM1, RP11-244B22.7, FEV, TMEM132E, KCNC1, AC138647.1, EYA2, DLK1, MTCL3, BRSK1, KIF5A, CACNG5, GDAP1L1, EPHA6, GRM8, TMPRSS15, CTAG1A, TMEM63C, ASNS, TMEM179, ASPDH, LHFPL4, CTAG1B,
CHRND, ELAVL4, UNC79, PRPH, GRM4, CHRM4, OTP, DOCK3, MAST1, GRK1, INHBC, E2F1, NTN3, GALNT16, STXBP5L, SLIT1, RGS8, MAPT, SLC6A5, EPHA8, TRPC5, CT45A10, ACTL8, CASR, OTX2,
RAPSN, SHISA7, ASNSP1, SLC17A6, NHLH2, MYC, SLC7A1, CHD5, DCX, RIPPLY2, FAM163B, ATF5, MEST, SCG3, SLC38A5, MAGEA11, KCNQ2, NKX2-4, ESPNL, SCAMP5, LHX2, RXFP3, FLG, CELSR3, L1CAM,
FOXO6, ANK1, GAL3ST3, QSOX2, SELENOV, ANKRD13B, SLC8A2, ADAM22, SH3GL2, NRXN1, CNTNAP5, AK4P3, SATL1, MAPK8IP2, FBLL1, FGF21, ADCY1, ADGRL1, CCL1, GPR158, GPRIN1, ACTL6B, MTHFD2, TTTY25P, ATCAY,
RPS6KL1, NHLH1, RIMS3, B3GAT1, PNMA3, NEUROD4, CDH22, MCM2, SIPA1L1, HOXD9, DUSP9, DNMT1, GNAO1, VWA5B2, PRDM13, CRMP1, TRIM67, CNTN2, NGB, RP11-766F14.2, MPP2, STMN2, ST8SIA3, MYADML2, NEFM,
EML5, ASIC1, NRXN2, PPFIA3, GNB3, FBXL16, MAGEA10, CSPG4P4Y, RUMY3, MGAT5B, NCAPD3, MTA1, POLE, CBS, VTA1P2, NCAPG2, DSCAM, H1-10, AC009336.19, NTSR1, CRHR1, AP000322.53, CH507-396I9.3, FRAS1, AGAP1,
DISP3, SLC6A17, CDK5R2, E2F2, CT45A6, CT45A3, UHRF1, RAB39A, POLD1, SRL, HOXD3, SNX18P27, ELAVL3, TUBGCP3, MYO19, HES6, CCNB1IP1, EEF2, TMEM198, CDHR1, INA, TUBB1P2, PAQR4, RUNDC3A, ST8SIA2,
H1-0, PRMT1, MTHFD1, SLC7A14, CNTFR, FOXN4, PARP1, APC2, KIF1A, CLSTN2, LRFN5, WNK2, SEPTIN3, PRRT4, MCM3, VGF, KCNT1, NAT16, KCNH3, FSD1, XPO5, TIMELESS, RP11-810K23.9, PCBP4, CCDC92B,
SLC35F1, PPP4R3C, STMN1, TMEM178B, MMD2, WDR62, PRIMA1, PGBD5, SCML2, PODXL2, RCOR2, PARP2, RPL36A, TUBA1A, FOXL2, TNNT1, LMNB2, MYBL2, FLRT1, CSAG3, SEZ6, RNF157, MAP1B, DDX11, KDM1A,
RPL10, RBP1, UGT3A2, GDI1, ILF3, ASF1B, CHAF1A, ADD2, ADGRB2, C1QL4, FBXO41, APLP1, STRN4, DDN, SHMT2, CKB, PEX5L, UNC5A, GRM2, SSC4D, BRSK2, KIFC1, ZIC1, GTPBP3, SRRM3
